pyrimidine-specific mismatch base pair DNA N-glycosylase activity
Rattus norvegicus, Gene Ontology annotations

Catalysis of the removal of mismatched pyrimidine bases in DNA. Enzymes with this activity recognize and remove pyrimidines present in mismatches by cleaving the N-C1' glycosidic bond between the target damaged DNA base and the deoxyribose sugar. The reaction releases a free base and leaves an apyrimidinic (AP) site.

Identifier: GO:0008263
Synonyms: G/T-mismatch-specific thymine-DNA glycosylase activity
Parent terms: is a mismatch base pair DNA N-glycosylase activity
Child terms with annotated genes: G/U mismatch-specific uracil-DNA glycosylase activity (1); G/T mismatch-specific thymine-DNA glycosylase activity (1)
Aspect: molecular function
Evidence codes: IEA electronic annotation; ISO sequence orthology

Genes annotated directly (2):
- Mbd4 (methyl-CpG binding domain 4 DNA glycosylase): enables, IEA; ISO
- Tdg (thymine-DNA glycosylase): enables, ISO
